Organism: Arabidopsis thaliana
Source: Gene Ontology annotations
Aspect: cellular component
Evidence codes: IBA biological aspect of ancestor; IDA direct assay; IEA electronic annotation; TAS traceable author statement

Genes annotated directly (28):
- ASY1 (DNA-binding HORMA family protein): located in, IDA PMID:19825567
- AT1G03760 (Prefoldin chaperone subunit family protein): located in, IDA PMID:40026265
- ATX1: is active in, IBA | located in, IDA PMID:18375656
- FCA (flowering time control protein FCA): located in, TAS PMID:17916737
- FPA (RNA binding protein): located in, IDA PMID:17916737; IDA PMID:20079695
- HMGA (high mobility group A): colocalizes with, IDA PMID:17114349 | located in, IEA
- HMGB1 (high mobility group B1): is active in, TAS PMID:12653554; IDA PMID:17114349 | located in, IEA
- HMGB2 (high mobility group B2): located in, TAS PMID:12653554; IEA
- HMGB3 (high mobility group B3): located in, TAS PMID:12653554; IEA
- HMGB4 (high mobility group B4): located in, TAS PMID:12653554; IEA
- HMGB5 (high mobility group B5): located in, TAS PMID:12653554; IEA
- HTR12 (Histone superfamily protein): located in, IDA PMID:18239133
- LINC1 (little nuclei1): located in, IDA PMID:23396599
- MCM2 (minichromosome maintenance (MCM2/3/5) family protein): located in, IDA PMID:19357199; IEA
- MCM3 (Minichromosome maintenance (MCM2/3/5) family protein): located in, IDA PMID:19357199; IEA
- MCM4 (Minichromosome maintenance (MCM2/3/5) family protein): located in, IDA PMID:19357199; IEA
- MCM5 (Minichromosome maintenance (MCM2/3/5) family protein): is active in, IDA PMID:19357199 | located in, IEA
- MCM6 (minichromosome maintenance (MCM2/3/5) family protein): located in, IDA PMID:19357199; IEA
- MLH1 (MUTL-homologue 1): located in, IDA PMID:19153602
- MRE11 (DNA repair and meiosis protein (Mre11)): located in, IDA PMID:18293007
- PRL (Minichromosome maintenance (MCM2/3/5) family protein): is active in, IDA PMID:19357199 | located in, IEA
- RPA1A (replication protein A 1A): located in, IDA PMID:19153602
- SDG4 (SET domain group 4): is active in, IBA | located in, IDA PMID:18252252
- TRB1 (telomere repeat binding factor 1): located in, IDA PMID:19947985; IEA
- TRB2 (Homeodomain-like/winged-helix DNA-binding family protein): located in, IDA PMID:19947985; IEA
- TRB3 (telomere repeat binding factor 3): located in, IDA PMID:19947985; IEA
- TTN7 (Structural maintenance of chromosomes (SMC) family protein): located in, IDA PMID:15972315; IEA
- UVR8 (Regulator of chromosome condensation (RCC1) family protein): located in, IDA PMID:20031919

Genes annotated directly: is active in, IBA (93):
SYD, AT5G08695, CHR11, IBM1, SMC2, SCC3, SGA2, AT5G47690, AT1G77600, AT1G09060, GTE4, AT3G52100, GTE7, ATXR5, ASF1B, ATRAD17, SNL4, GTE3, SNL6, AT1G11950, CHR23, ATCHR12, NAP1;4, SIZ1, AT1G17640,
AT5G41580, PKL, SNL3, AT5G40600, AT2G38950, IMB1, AT3G28870, HAM1, AT1G63490, CHR5, GTE6, SNL5, CTF7, JMJ18, AT1G26665, ASHH3, CHR4, ATM, AT1G17790, PKR2, NRP1, AT5G46910, JMJ14, AT4G00990, BRM,
AT1G15940, SNL2, MED10A, NAP1;3, AT1G26660, AT5G51340, AT4G31880, AT2G44580, AT3G24093, NRP2, ATXR6, PKDM7D, FAS1, GTE2, AT3G24260, AT1G62310, MEE27, CHR1, AT3G13224, B160, ATSMC2, ATX2, HIRA, AT1G08910, SNL1,
CHR17, REF6, HAM2, YY1, AT1G27240, ETL1, ELF6, ASHH1, ASG3, AT1G24220, AT1G03290, AT1G77620, EFS, NAP1;2, AT1G80810, NAP1;1, RBR1, ASHH4

Genes annotated directly: located in, IEA (8):
AT5G08630 HD1 PTM AT1G17520 AT5G22760 AT1G72740 HDA6 AT2G34450

Further genes annotated to more specific terms (206):
AGO4, AN3, ARP4, ARP5, ARP6, ARP7, ARP9, AT1G02290, AT1G02740, AT1G05380, AT1G05860, AT1G06760, AT1G07660, AT1G07820, AT1G08170, AT1G09200, AT1G09320, AT1G13370, AT1G16690, AT1G18950, AT1G20670, AT1G21610, AT1G24200, AT1G26470, AT1G32730,
AT1G33420, AT1G51130, AT1G54230, AT1G54240, AT1G54260, AT1G56460, AT1G60700, AT1G67780, AT1G70030, AT1G72270, AT1G72390, AT1G75530, AT1G75600, AT1G76380, AT1G77310, AT1G79020, AT2G01810, AT2G14850, AT2G17930, AT2G24530, AT2G28720, AT2G30620, AT2G31600, AT2G37470, AT2G44430,
AT2G47210, AT2G47350, AT3G03460, AT3G06520, AT3G06660, AT3G09480, AT3G20280, AT3G24870, AT3G24880, AT3G27100, AT3G27360, AT3G45830, AT3G45930, AT3G46320, AT3G49830, AT3G51500, AT3G53650, AT3G53730, AT3G53860, AT4G02720, AT4G14385, AT4G14920, AT4G15890, AT4G18400, AT4G29790,
AT4G30630, AT4G31270, AT4G31440, AT4G32620, AT4G33890, AT4G36080, AT4G37280, AT4G38495, AT4G40030, AT4G40040, AT5G02570, AT5G04670, AT5G07940, AT5G07980, AT5G08450, AT5G08780, AT5G10390, AT5G10400, AT5G10980, AT5G12400, AT5G12910, AT5G13950, AT5G17510, AT5G22450, AT5G25580,
AT5G38690, AT5G40530, AT5G55040, AT5G55210, AT5G57910, AT5G58575, AT5G59690, AT5G59970, AT5G65360, AT5G67410, AT5G67630, BSH, CHB3, CHC1, DRD1, DRS1, EDM2, EER4, ELO3, ELP1, emb1967, FHA2, GAMMA-H2AX, GAS41, GIF2,
GIF3, GTC2, H2AXA, HAC1, HAC12, HAC2, HAC4, HAC5, HAG1, HB-1, HIS1-3, HIS4, HMG, HON4, HON5, HTA10, HTA11, HTA12, HTA13, HTA2, HTA4, HTA6, HTA7, HTA8, HTA9,
HTB1, HTB11, HTB2, HTB4, HTB9, HTR11, HUB1, HUB2, ING2, INO80, JMJD5, LFR, MBD02, MBD3, MBD5, MBD6, MBD9, MGH3, MMD1, MS1, MSI3, NF-YB11, NRPD2A, OBE1, ORC2,
PIE1, RAT5, RIN1, RLT2, ROS4, SDG16, SDG29, SEF, SGF29a, SGF29b, SHH2, SPT16, SUVH2, SUVH5, SWC2, SWI3A, SWI3B, SWI3C, TAF12, TAF14, TAF5, TAF6B, TAFII15, TAFII21, TAFII59,
TFL2, UBP22, UCH1, UCH2, WDR5a, WDR5b

GO term: chromatin
The ordered and organized complex of DNA, protein, and sometimes RNA, that forms the chromosome.
Identifier: GO:0000785
Parent terms: is a cellular anatomical structure; part of chromosome
Child terms with annotated genes: histone acetyltransferase complex (57); nucleosome (62); euchromatin (22); heterochromatin (17); nucleolar chromatin (9); HULC complex (2); FACT complex (3); SWI/SNF superfamily-type complex (84); Sin3-type complex (11)
